Organism: Candidozyma auris
Source: Gene Ontology annotations
Aspect: biological process
Evidence codes: IEA electronic annotation

Genes annotated directly (1):
- B9J08_003245: acts upstream of or within, IEA

GO term: intracellular distribution of mitochondria
Any process that establishes the spatial arrangement of mitochondria within the cell.
Identifier: GO:0048312
Synonyms: mitochondria positioning within cell; mitochondrion positioning within cell
Parent terms: is a mitochondrion distribution
